# MRPL34

Organism: Homo sapiens
Source: Enrichr library BioPlex 2017
Set type: proteins that physically interact with the named protein or belong to its complex
Resource: http://bioplex.hms.harvard.edu/

Genes (27):
MRPL10 ZC3H3 RAP1A RPL13 HBZ MRPL39 UTP11 MACROH2A2 MRPL41 MRPL42 RBIS SLC27A2 KBTBD7 IPO5 MRPS30 MRPL50 MRPL4 MRPL35 MRPL28 RPS8 RPL6 MRPL47 TRA2A RPL38 RANBP6
C19orf53 CSNK1G3
